# hydroxyzine

Organism: Homo sapiens
Source: DSigDB
Evidence: ChEMBL activity

Targets (5):
- CYP2C9 (cytochrome P450 family 2 subfamily C member 9)
- CYP3A4 (cytochrome P450 family 3 subfamily A member 4)
- CYP2D6 (cytochrome P450 family 2 subfamily D member 6 (gene/pseudogene))
- CYP2C19 (cytochrome P450 family 2 subfamily C member 19)
- CYP1A2 (cytochrome P450 family 1 subfamily A member 2)
